Usher syndrome type 1
Xenopus tropicalis, Alliance of Genome Resources disease annotations

An Usher syndrome characterized by profound congenital deafness, vestibular dysfunction and early development of retinitis pigmentosa.

Identifier: DOID:0110826
Synonyms: US1; USH1; Usher Syndrome, Type I
Parent terms: is a Usher syndrome
Child terms with annotated genes: Usher syndrome type 1B (1); Usher syndrome type 1C (1); Usher syndrome type 1D (2); Usher syndrome type 1F (1); Usher syndrome type 1G (1)
Evidence codes: IEA electronic annotation

Associated genes (4):
- espn (espin): implicated via orthology, IEA based on ESPN (Hsa)
- ush1c (USH1 protein network component harmonin): implicated via orthology, IEA based on USH1C (Hsa)
- cib2 (calcium and integrin binding family member 2): implicated via orthology, IEA based on Cib2 (Mmu)
- myo7a (myosin 7a): implicated via orthology, IEA based on MYO7A (Hsa), Myo7a (Mmu), myo7aa (Dre)

Further genes annotated to more specific terms (3):
cdh23, pcdh15, ush1g
